GO term: cytoplasmic vesicle membrane
Species: Danio rerio
Database: Gene Ontology annotations
Description: The lipid bilayer surrounding a cytoplasmic vesicle.
Identifier: GO:0030659
Parent terms: is a vesicle membrane; part of cytoplasmic vesicle
Child terms with annotated genes: endosome membrane (253); transport vesicle membrane (107); Golgi-associated vesicle membrane (16); coated vesicle membrane (52); endocytic vesicle membrane (27); secretory granule membrane (21); pigment granule membrane (7)
Aspect: cellular component
Further genes annotated only to more specific terms: 370
Evidence codes: EXP inferred from experiment; IBA biological aspect of ancestor; IEA electronic annotation; ISS sequence or structural similarity

Genes annotated directly (4):
- pkd2 (polycystic kidney disease 2): located in, EXP PMID:16943304; IEA
- spire1a (spire-type actin nucleation factor 1a): is active in, IBA | located in, ISS; IEA
- spire2 (spire-type actin nucleation factor 2): is active in, IBA | located in, ISS; IEA
- trarg1a (trafficking regulator of GLUT4 (SLC2A4) 1a (gene/pseudogene)): is active in, IBA

Genes annotated directly: located in, IEA (65):
abca12, ap1g2, ap1s3a, arhgap21a, arhgap21b, atp6ap1a, atp6ap1b, atp6ap1la, atp6ap1lb, c2cd5, cadps2, cadpsa, cadpsb, caly, camkva, camkvb, camkvl, cltb, cltca, cltcb, cltcl1, dtnbp1a, dysf, gabra2b, gper1,
gpr18, hip1, hip1ra, hip1rb, kcnq1.1, kcnq1.2, kifc3, marchf1, marchf8, myof, myofl, pacsin1a, pacsin1b, pacsin2, rab14l, rab20, rap2aa, rap2ab, rhbg, si:ch211-257p13.3, si:dkey-126h10.1, snx18a, snx22, snx9a, snx9b,
sorcs2, spire1b, syt11a, syt11b, tbc1d24, tecpr1b, tnk2a, tnk2b, tyrp1a, vopp1a, vopp1b, whamm, ykt6, zgc:114123, zpld1a

Genes annotated directly: located in, ISS; IEA (8):
lamp5 nmnat2 rab13 slc39a13 snx17 zdhhc13 zdhhc17 zgc:91968
